Transcription factor: gsb (gooseberry)
Species: Drosophila melanogaster
Database: TFLink, small- and large-scale evidence

Targets (1):
- gsb (gooseberry)
